Organism: Homo sapiens
Source: Enrichr library UK Biobank GWAS v1
Set type: genes mapped to variants associated with a trait
Resource: https://www.ukbiobank.ac.uk/tag/gwas/

Genes (104):
SH2B1, MMS22L, STPG2, CAB39L, MLX, ATXN1L, DCC, TMEM161B, SPRED2, FAAH2, AJAP1, KMT5A, FILIP1, IL27, PABPC4L, RMC1, COL7A1, SULT1A1, ZXDB, LPCAT4, FOXR2, PAX2, KLB, PTPRS, TLCD3B,
DPP6, FTO, CENPC, LAMTOR3, KIT, SBF2, SBK1, PSEN1, NUFIP2, TET2, GPR139, H2AZ2, DHX40, PHACTR1, ADGRL3, VRK2, PURG, NUP160, RBFOX1, IHO1, RBM27, SKIC2, MICB, MC4R, ESRRG,
IGSF9B, TCF4, PRRC2C, C3orf18, PIK3C3, ZXDA, GCKR, STOX2, MAD1L1, CBX5, SETD2, KCTD16, NPC1, ARL17A, STX4, TAFA1, SEZ6L2, NOB1, IZUMO1, RDH16, MST1R, SIX3, SPPL2C, CRTAC1, PJA1,
HTT, SAMHD1, DLGAP3, OLA1, EIF4E, AGRN, TAS2R38, UTP4, GTF2IRD2, MLXIPL, CADM2, SCAPER, BABAM2, FLII, PSMD7, RRAGB, SPIN3, SLC39A8, RAB11FIP4, ADGRB1, ADH1B, SHMT1, FOXP1, UNCX, RAP1GDS1,
KLF8, KLHL29, SPI1, AUTS2

Set: Alcohol intake frequency 1558
